FDFT1 (Homo sapiens): relations recorded in curated interaction databases

FDFT1 interacts with ADGRE5 (IntAct/BioGRID) [PMID 28514442, 33961781]; AHCY (IntAct) [PMID 28877994]; ANXA5 (IntAct/BioGRID/HPRD) [PMID 16169070]; APLNR (BioGRID) [PMID 33961781]; AQP6 (IntAct/BioGRID) [PMID 32296183]; ARL13B (IntAct/BioGRID) [PMID 32296183]; ARL6IP1 (IntAct/BioGRID/HPRD) [PMID 16169070]; ATP2A1 (BioGRID) [PMID 34079125]; ATP5PD (HPRD) [PMID 16169070]; B3GAT1 (BioGRID) [PMID 34079125]; BAP1 (BioGRID) [PMID 34591877]; BCAP31 (BioGRID) [PMID 34079125]; C5AR1 (BioGRID) [PMID 33961781]; C9orf78 (BioGRID) [PMID 35241646]; CCDC47 (BioGRID) [PMID 35271311]; CCNF (BioGRID) [PMID 36114006]; CD247 (IntAct) [PMID 24502978]; CD274 (BioGRID) [PMID 32941674]; CD74 (IntAct/BioGRID) [PMID 32296183]; CD79A (IntAct/BioGRID) [PMID 32296183]; CD81 (IntAct) [PMID 32900848]; CDC45 (BioGRID) [PMID 33961781]; CHRNB2 (BioGRID) [PMID 33961781]; CLN5 (IntAct/BioGRID) [PMID 32296183]; CLUAP1 (BioGRID) [PMID 29615496].
FDFT1 interacts with CNNM1 (IntAct/BioGRID) [PMID 28514442, 33961781]; CNR2 (IntAct/BioGRID) [PMID 31616248]; COQ8A (IntAct/BioGRID) [PMID 32707033]; CREB3 (IntAct/BioGRID) [PMID 25910212]; CTTN (IntAct) [PMID 28877994]; CUL3 (BioGRID) [PMID 35563538]; CUL4A (BioGRID) [PMID 32235678]; DCAF4 (BioGRID) [PMID 30945288]; DERL1 (BioGRID) [PMID 34079125]; DNAJA2 (BioGRID) [PMID 33957083]; DNAJB8 (BioGRID) [PMID 33957083]; DUSP6 (BioGRID) [PMID 27432908]; EGFR (BioGRID) [PMID 23956138]; EGLN3 (BioGRID) [PMID 26972000]; ELOVL4 (IntAct/BioGRID) [PMID 32296183]; ESR2 (BioGRID) [PMID 29509190]; FAM209A (IntAct/BioGRID) [PMID 32296183]; FAM20C (BioGRID) [PMID 32149426]; FBXO6 (BioGRID) [PMID 22268729]; FFAR1 (BioGRID) [PMID 33961781]; FN1 (IntAct/BioGRID) [PMID 19738201]; FYB2 (IntAct) [PMID 17353931]; G3BP1 (IntAct) [PMID 34901782]; GDPD5 (BioGRID) [PMID 33961781]; GJA8 (IntAct/BioGRID) [PMID 32296183].
FDFT1 interacts with GLP1R (BioGRID) [PMID 23864651]; GPR152 (IntAct/BioGRID) [PMID 32296183]; GPR17 (BioGRID) [PMID 33961781]; GPR182 (BioGRID) [PMID 33961781]; GPR45 (BioGRID) [PMID 33961781]; GRK6 (IntAct/BioGRID) [PMID 32707033]; HDAC10 (IntAct/BioGRID) [PMID 23752268]; HERC2 (BioGRID) [PMID 25476789]; HEXIM1 (BioGRID) [PMID 29845934]; HLA-DMB (BioGRID) [PMID 33961781]; HNRNPM (IntAct/BioGRID) [PMID 30021884]; HRAS (IntAct/BioGRID) [PMID 34591612]; HSD3B7 (BioGRID) [PMID 34079125]; HSPA8 (BioGRID) [PMID 32687490]; IMMP2L (IntAct/BioGRID) [PMID 31617661]; ITGB5 (IntAct/BioGRID) [PMID 23414517]; JAGN1 (IntAct/BioGRID) [PMID 32296183]; KIF14 (BioGRID) [PMID 31586073]; LMBR1L (BioGRID) [PMID 31073040]; LMNA (BioGRID) [PMID 24623722]; LPAR2 (BioGRID) [PMID 33961781]; LRRK2 (IntAct) [PMID 31046837]; LY86 (BioGRID) [PMID 33961781]; MAPK6 (IntAct) [PMID 29426014]; MFSD4A (BioGRID) [PMID 33961781].
FDFT1 interacts with NAPA (IntAct) [PMID 28877994]; NAPG (IntAct) [PMID 28877994]; NCAPH2 (IntAct/BioGRID) [PMID 32296183]; NR2C2 (BioGRID) [PMID 30463901]; NR3C1 (BioGRID) [PMID 31182584]; NRP1 (BioGRID) [PMID 34709727]; NUP205 (IntAct/BioGRID) [PMID 30021884]; OPALIN (BioGRID) [PMID 33961781]; OTULINL (BioGRID) [PMID 31056421]; P2RX1 (IntAct/BioGRID) [PMID 28514442, 33961781]; P2RX4 (BioGRID) [PMID 26186194, 33961781]; PANX1 (IntAct/BioGRID) [PMID 32296183]; PDK3 (IntAct/BioGRID) [PMID 32707033]; PHGDH (IntAct) [PMID 28877994]; PINK1 (BioGRID) [PMID 33961781]; PLD3 (BioGRID) [PMID 35007762]; PLEKHA7 (IntAct) [PMID 28877994]; PNKD (BioGRID) [PMID 26186194]; POMK (IntAct/BioGRID) [PMID 32707033]; POMT2 (IntAct/BioGRID) [PMID 28514442, 33961781]; PRKN (BioGRID) [PMID 35509820]; PSTPIP1 (IntAct/BioGRID) [PMID 17353931]; PTP4A1 (IntAct/BioGRID) [PMID 27880917]; RAC1 (IntAct/BioGRID) [PMID 31980649]; RB1CC1 (BioGRID) [PMID 34226595].
FDFT1 interacts with RFLNA (HPRD) [PMID 16169070]; RHOA (IntAct/BioGRID) [PMID 31980649]; RNF4 (BioGRID) [PMID 29180619]; RPN1 (IntAct/BioGRID) [PMID 28877994, 34079125]; RPN2 (BioGRID) [PMID 34079125]; RPRD1B (IntAct) [PMID 28877994]; RPSA (IntAct) [PMID 28877994]; RRBP1 (IntAct) [PMID 28877994]; RSPRY1 (IntAct) [PMID 28877994]; RTL10 (BioGRID) [PMID 33961781]; RUVBL1 (IntAct/BioGRID) [PMID 17353931]; RUVBL2 (IntAct/BioGRID/HPRD) [PMID 16169070]; SAFB (IntAct) [PMID 28877994]; SDC4 (IntAct) [PMID 28877994]; SEC13 (IntAct) [PMID 28877994]; SEC23A (IntAct) [PMID 28877994]; SEC23B (IntAct) [PMID 28877994]; SEC24C (IntAct) [PMID 28877994]; SEC61B (BioGRID) [PMID 32788342, 34079125]; SEC62 (BioGRID) [PMID 34079125]; SEH1L (IntAct) [PMID 28877994]; SEMA7A (IntAct) [PMID 28877994]; SEPHS1 (IntAct) [PMID 28877994]; SEPTIN2 (IntAct) [PMID 28877994]; SEPTIN7 (IntAct) [PMID 28877994].
FDFT1 interacts with SERPINA4 (BioGRID) [PMID 26186194]; SERPINH1 (IntAct) [PMID 28877994]; SET (IntAct) [PMID 28877994]; SETD1A (IntAct) [PMID 28877994]; SF1 (IntAct) [PMID 28877994]; SFPQ (IntAct) [PMID 28877994]; SGF29 (IntAct) [PMID 28877994]; SGTA (IntAct) [PMID 28877994]; SH3GL1 (IntAct) [PMID 28877994]; SH3KBP1 (IntAct) [PMID 28877994]; SHKBP1 (IntAct) [PMID 28877994]; SHPRH (IntAct/BioGRID) [PMID 16169070]; SIPA1L3 (IntAct) [PMID 28877994]; SLBP (IntAct) [PMID 28877994]; SLC10A1 (IntAct/BioGRID) [PMID 32296183]; SLC35C2 (IntAct/BioGRID) [PMID 32296183]; SMN1 (IntAct) [PMID 28877994]; SMN2 (IntAct) [PMID 28877994]; SMNDC1 (IntAct/BioGRID) [PMID 17353931]; SMTN (IntAct) [PMID 28877994]; SNRNP70 (IntAct) [PMID 28877994]; SNW1 (IntAct) [PMID 28877994]; SNX9 (IntAct) [PMID 28877994]; SORBS1 (IntAct) [PMID 28877994]; SORBS2 (IntAct) [PMID 28877994].
FDFT1 interacts with SPINT1 (IntAct) [PMID 28877994]; SPTAN1 (IntAct) [PMID 28877994]; SPTBN1 (IntAct) [PMID 28877994]; SQSTM1 (IntAct) [PMID 28877994]; SRC (IntAct) [PMID 28877994]; SRPRB (BioGRID) [PMID 26186194, 33961781]; SRRM2 (IntAct) [PMID 28877994]; SRRT (IntAct) [PMID 28877994]; SSR1 (IntAct/BioGRID) [PMID 28877994, 34079125]; ST7 (BioGRID) [PMID 29395067]; STK32C (IntAct/BioGRID) [PMID 26186194, 32707033, 33961781]; STOML2 (IntAct) [PMID 28877994]; STON2 (IntAct) [PMID 28877994]; SYP (BioGRID) [PMID 33961781]; SYVN1 (IntAct/BioGRID) [PMID 22119785, 31056421]; TAF1 (BIND) [PMID 12808131]; TAS1R2 (BioGRID) [PMID 33961781]; TENT5C (BioGRID) [PMID 32963011]; TGOLN2 (BioGRID) [PMID 35696571]; TLCD4 (IntAct/BioGRID) [PMID 32296183]; TMEM43 (IntAct/BioGRID/HPRD) [PMID 16169070]; TMT1A (BioGRID) [PMID 34079125]; TMX2 (IntAct/BioGRID) [PMID 32296183]; TRIM67 (BioGRID) [PMID 36215168]; UBL4A (BioGRID) [PMID 23246001].
FDFT1 interacts with UCHL5 (BioGRID) [PMID 26186194]; UNC93B1 (IntAct/BioGRID) [PMID 28514442, 30833792, 33961781]; UPP1 (BioGRID) [PMID 33961781]; USP32 (IntAct/BioGRID) [PMID 28514442, 33961781]; VIPR1 (BioGRID) [PMID 33961781]; WDR5 (BioGRID) [PMID 33022573]; WWOX (BioGRID) [PMID 30619736]; ZRANB1 (BioGRID) [PMID 35944360].